Organism: Candidozyma auris
Source: Gene Ontology annotations
Aspect: molecular function
Evidence codes: IEA electronic annotation

Genes annotated directly (1):
- B9J08_002063: enables, IEA

GO term: 3-demethoxyubiquinol 3-hydroxylase activity
Catalysis of the reaction: a 6-methoxy-3-methyl-2-all-trans-polyprenyl-1,4-benzoquinol + donor-H2 + O2 = acceptor + a 3-demethylubiquinol + H2O.
Identifier: GO:0008682
Parent terms: is a monooxygenase activity; is a oxidoreductase activity, acting on paired donors, with incorporation or reduction of molecular oxygen
